Pathway: Cimetidine Metabolism Pathway
Species: Homo sapiens
Database: PathWhiz, Enrichment Map gene sets
Identifier: PW000593

Genes (1):
- HRH2 (histamine receptor H2)
